# Chronic Idiopathic Urticaria

Organism: Homo sapiens
Source: Harmonizome dataset DisGeNET Gene-Disease Associations
Set type: disease
Association: gene-disease associations curated from genetic association studies
Measurement: genetic association by data aggregation from genome-wide association and other genetic association studies

Genes (83):
- TPO (thyroid peroxidase)
- CD5L (CD5 molecule like)
- MT-CO2 (mitochondrially encoded cytochrome c oxidase II)
- DNMT1 (DNA methyltransferase 1)
- PTGS2 (prostaglandin-endoperoxide synthase 2)
- ENPP3 (ectonucleotide pyrophosphatase/phosphodiesterase 3)
- LTC4S (leukotriene C4 synthase)
- POTEM (POTE ankyrin domain family member M)
- IL24 (interleukin 24)
- TACR1 (tachykinin receptor 1)
- IL13 (interleukin 13)
- TLR4 (toll like receptor 4)
- HPGDS (hematopoietic prostaglandin D synthase)
- ACOT7 (acyl-CoA thioesterase 7)
- CD69 (CD69 molecule)
- F2 (coagulation factor II, thrombin)
- THBS1 (thrombospondin 1)
- CD63 (CD63 molecule)
- ALOX5AP (arachidonate 5-lipoxygenase activating protein)
- TSHR (thyroid stimulating hormone receptor)
- PTGDR (prostaglandin D2 receptor)
- TPT1 (tumor protein, translationally-controlled 1)
- ISG20 (interferon stimulated exonuclease gene 20)
- ACTBL2 (actin beta like 2)
- LPL (lipoprotein lipase)
- FCER1A (Fc epsilon receptor Ia)
- CAST (calpastatin)
- IL17A (interleukin 17A)
- TAC1 (tachykinin precursor 1)
- SOAT1 (sterol O-acyltransferase 1)
- IL4 (interleukin 4)
- AOC1 (amine oxidase copper containing 1)
- SERPINA3 (serpin family A member 3)
- PECAM1 (platelet and endothelial cell adhesion molecule 1)
- IL22 (interleukin 22)
- KLKB1 (kallikrein B1)
- PTGDR2 (prostaglandin D2 receptor 2)
- TGFB1 (transforming growth factor beta 1)
- IL1B (interleukin 1 beta)
- C5AR1 (complement C5a receptor 1)
- HSPA4 (heat shock protein family A (Hsp70) member 4)
- IL33 (interleukin 33)
- FLG (filaggrin)
- IL31 (interleukin 31)
- ICOS (inducible T cell costimulator)
- VEGFA (vascular endothelial growth factor A)
- FCER2 (Fc epsilon receptor II)
- CD28 (CD28 molecule)
- ARSA (arylsulfatase A)
- MPO (myeloperoxidase)
- ACTG2 (actin gamma 2, smooth muscle)
- SOCS3 (suppressor of cytokine signaling 3)
- CALCA (calcitonin related polypeptide alpha)
- COL17A1 (collagen type XVII alpha 1 chain)
- IFNG (interferon gamma)
- TNF (tumor necrosis factor)
- DST (dystonin)
- NLRP3 (NLR family pyrin domain containing 3)
- IL5 (interleukin 5)
- IL1A (interleukin 1 alpha)
- IL21 (interleukin 21)
- HRH1 (histamine receptor H1)
- FGL2 (fibrinogen like 2)
- CCL17 (C-C motif chemokine ligand 17)
- ERBB4 (erb-b2 receptor tyrosine kinase 4)
- KLK5 (kallikrein related peptidase 5)
- ACTG1 (actin gamma 1)
- CRP (C-reactive protein)
- PHGDH (phosphoglycerate dehydrogenase)
- IL10 (interleukin 10)
- FLVCR1 (FLVCR choline and heme transporter 1)
- CDH5 (cadherin 5)
- CFL1 (cofilin 1)
- MMP9 (matrix metallopeptidase 9)
- TNFSF14 (TNF superfamily member 14)
- CCL2 (C-C motif chemokine ligand 2)
- IL2RA (interleukin 2 receptor subunit alpha)
- CXCL8 (C-X-C motif chemokine ligand 8)
- IL2 (interleukin 2)
- TPM4 (tropomyosin 4)
- FHL5 (four and a half LIM domains 5)
- PTGDS (prostaglandin D2 synthase)
- IL6 (interleukin 6)

Link: https://www.disgenet.org/browser/0/1/0/C0578870
